GO term: regulation of establishment of protein localization
Species: Rattus norvegicus
Database: Gene Ontology annotations
Description: Any process that modulates the frequency, rate or extent of the directed movement of a protein to a specific location.
Identifier: GO:0070201
Synonyms: regulation of establishment of protein localisation
Parent terms: is a regulation of protein localization
Regulates: regulates establishment of protein localization
Child terms with annotated genes: regulation of protein transport (531); regulation of establishment of protein localization to chromosome (7); regulation of protein targeting (44); negative regulation of establishment of protein localization (166); positive regulation of establishment of protein localization (337)
Aspect: biological process
Further genes annotated only to more specific terms: 580
Evidence codes: IEA electronic annotation; ISO sequence orthology

Genes annotated directly (3):
- Ctsd (cathepsin D): involved in, ISO
- Ooep (oocyte expressed protein): involved in, ISO
- Snap25 (synaptosome associated protein 25): acts upstream of or within, ISO | involved in, IEA

Genes annotated directly: acts upstream of or within, ISO (7):
- Nsd2 (nuclear receptor binding SET domain protein 2)
- Epb41l5 (erythrocyte membrane protein band 4.1 like 5)
- Trim50 (tripartite motif-containing 50)
- Kif20b (kinesin family member 20B)
- Hdac6 (histone deacetylase 6)
- Cep290 (centrosomal protein 290)
- Kiaa0586 (KIAA0586 homolog)
